Organism: Homo sapiens
Source: Enrichr library Rummagene signatures
Set type: gene sets mined from supplementary tables of open-access papers
Resource: https://rummagene.com/

Labelled down (75):
- CACNB2 (calcium voltage-gated channel auxiliary subunit beta 2)
- FXYD2 (FXYD domain containing ion transport regulator 2)
- ATP1B1 (ATPase Na+/K+ transporting subunit beta 1)
- TNNT2 (troponin T2, cardiac type)
- CACNB3 (calcium voltage-gated channel auxiliary subunit beta 3)
- CACNG8 (calcium voltage-gated channel auxiliary subunit gamma 8)
- COX5A (cytochrome c oxidase subunit 5A)
- CACNA2D3 (calcium voltage-gated channel auxiliary subunit alpha2delta 3)
- CACNA1S (calcium voltage-gated channel subunit alpha1 S)
- CACNA1C (calcium voltage-gated channel subunit alpha1 C)
- CACNA2D2 (calcium voltage-gated channel auxiliary subunit alpha2delta 2)
- ATP2A2 (ATPase sarcoplasmic/endoplasmic reticulum Ca2+ transporting 2)
- COX7B2 (cytochrome c oxidase subunit 7B2)
- MYL3 (myosin light chain 3)
- COX6B1 (cytochrome c oxidase subunit 6B1)
- RYR2 (ryanodine receptor 2)
- COX7A2P2 (cytochrome c oxidase subunit 7A2 pseudogene 2)
- ATP1A1 (ATPase Na+/K+ transporting subunit alpha 1)
- MT-CO2 (mitochondrially encoded cytochrome c oxidase II)
- COX7A2L (cytochrome c oxidase subunit 7A2 like)
- COX7C (cytochrome c oxidase subunit 7C)
- COX6B2 (cytochrome c oxidase subunit 6B2)
- TPM1 (tropomyosin 1)
- UQCRFS1P1 (ubiquinol-cytochrome c reductase, Rieske iron-sulfur polypeptide 1 pseudogene 1)
- COX6A2 (cytochrome c oxidase subunit 6A2)
- COX6C (cytochrome c oxidase subunit 6C)
- COX7B (cytochrome c oxidase subunit 7B)
- ATP1A3 (ATPase Na+/K+ transporting subunit alpha 3)
- TNNC1 (troponin C1, slow skeletal and cardiac type)
- COX7A1 (cytochrome c oxidase subunit 7A1)
- CACNG6 (calcium voltage-gated channel auxiliary subunit gamma 6)
- UQCRQ (ubiquinol-cytochrome c reductase complex III subunit VII)
- CACNB4 (calcium voltage-gated channel auxiliary subunit beta 4)
- CYC1 (cytochrome c1)
- MYL2 (myosin light chain 2)
- CACNG2 (calcium voltage-gated channel auxiliary subunit gamma 2)
- CACNA2D1 (calcium voltage-gated channel auxiliary subunit alpha2delta 1)
- MYH7 (myosin heavy chain 7)
- MT-CO1 (mitochondrially encoded cytochrome c oxidase I)
- SLC9A6 (solute carrier family 9 member A6)
- TPM2 (tropomyosin 2)
- UQCR11 (ubiquinol-cytochrome c reductase, complex III subunit XI)
- CACNB1 (calcium voltage-gated channel auxiliary subunit beta 1)
- CACNA1F (calcium voltage-gated channel subunit alpha1 F)
- CACNG1 (calcium voltage-gated channel auxiliary subunit gamma 1)
- ATP1A2 (ATPase Na+/K+ transporting subunit alpha 2)
- UQCRC2 (ubiquinol-cytochrome c reductase core protein 2)
- MT-CO3 (mitochondrially encoded cytochrome c oxidase III)
- COX7A2 (cytochrome c oxidase subunit 7A2)
- UQCRC1 (ubiquinol-cytochrome c reductase core protein 1)
- CACNA2D4 (calcium voltage-gated channel auxiliary subunit alpha2delta 4)
- ATP1B3 (ATPase Na+/K+ transporting subunit beta 3)
- ATP1A4 (ATPase Na+/K+ transporting subunit alpha 4)
- COX8A (cytochrome c oxidase subunit 8A)
- TPM3 (tropomyosin 3)
- CACNG7 (calcium voltage-gated channel auxiliary subunit gamma 7)
- UQCR10 (ubiquinol-cytochrome c reductase, complex III subunit X)
- TPM4 (tropomyosin 4)
- COX4I1 (cytochrome c oxidase subunit 4I1)
- COX6A1 (cytochrome c oxidase subunit 6A1)
- ATP1B2 (ATPase Na+/K+ transporting subunit beta 2)
- COX8C (cytochrome c oxidase subunit 8C)
- COX4I2 (cytochrome c oxidase subunit 4I2)
- CACNG4 (calcium voltage-gated channel auxiliary subunit gamma 4)
- MYH6 (myosin heavy chain 6)
- CACNG5 (calcium voltage-gated channel auxiliary subunit gamma 5)
- UQCRB (ubiquinol-cytochrome c reductase binding protein)
- ACTC1 (actin alpha cardiac muscle 1)
- ATP1B4 (ATPase Na+/K+ transporting family member beta 4)
- COX5B (cytochrome c oxidase subunit 5B)
- TNNI3 (troponin I3, cardiac type)
- UQCRFS1 (ubiquinol-cytochrome c reductase, Rieske iron-sulfur polypeptide 1)
- CACNA1D (calcium voltage-gated channel subunit alpha1 D)
- SLC8A1 (solute carrier family 8 member A1)
- CACNG3 (calcium voltage-gated channel auxiliary subunit gamma 3)

Gene list: PMC4496176-oncotarget-06-8687-s002.xls-breast down-regulated-Unnamed 101
Study: PMC4496176
